Cell type: Pdc, Colon
Species: Homo sapiens
Database: singleCellBase
Papers: Mucosal Profiling of Pediatric-Onset Colitis and IBD Reveals Common Pathogenics and Therapeutic Pathways
Tissue: Colon

Markers, PMID 31730855 (35):
- C12orf75 (chromosome 12 open reading frame 75)
- CLEC4C (C-type lectin domain family 4 member C)
- CLIC3 (CLIC family member 3)
- DERL3 (derlin 3)
- EGLN3 (egl-9 family hypoxia inducible factor 3)
- GZMB (granzyme B)
- IL3RA (interleukin 3 receptor subunit alpha)
- JCHAIN (joining chain of multimeric IgA and IgM)
- KRT5 (keratin 5)
- LAMP5 (lysosome associated membrane protein 5)
- LILRA4 (leukocyte immunoglobulin like receptor A4)
- LINC00996 (long independently transcribed non-coding RNA 996)
- LRRC26 (leucine rich repeat containing 26)
- MAP1A (microtubule associated protein 1A)
- MYBL2 (MYB proto-oncogene like 2)
- MZB1 (marginal zone B and B1 cell specific protein)
- NEK8 (NIMA related kinase 8)
- NIBAN3 (niban apoptosis regulator 3)
- PACSIN1 (protein kinase C and casein kinase substrate in neurons 1)
- PTCRA (pre T cell antigen receptor alpha)
- PTPRS (protein tyrosine phosphatase receptor type S)
- SCAMP5 (secretory carrier membrane protein 5)
- SHD (Src homology 2 domain containing transforming protein D)
- SLA2 (Src like adaptor 2)
- SLC15A4 (solute carrier family 15 member 4)
- SMIM5 (small integral membrane protein 5)
- SMPD3 (sphingomyelin phosphodiesterase 3)
- SPIB (Spi-B transcription factor)
- ST6GALNAC4 (ST6 N-acetylgalactosaminide alpha-2,6-sialyltransferase 4)
- TCF4 (transcription factor 4)
- TOX2 (TOX high mobility group box family member 2)
- TPM2 (tropomyosin 2)
- TSPAN13 (tetraspanin 13)
- UGCG (UDP-glucose ceramide glucosyltransferase)
- ZFAT (zinc finger and AT-hook domain containing)

Markers, PMID 31730855 (35):
C12orf75, CLEC4C, CLIC3, DERL3, EGLN3, GZMB, IL3RA, JCHAIN, KRT5, LAMP5, LILRA4, LINC00996, LRRC26, MAP1A, MYBL2, MZB1, NEK8, NIBAN3, PACSIN1, PTCRA, PTPRS, SCAMP5, SHD, SLA2, SLC15A4,
SMIM5, SMPD3, SPIB, ST6GALNAC4, TCF4, TOX2, TPM2, TSPAN13, UGCG, ZFAT
